# Buruli ulcer disease

Organism: Xenopus laevis
Source: Alliance of Genome Resources disease annotations
Evidence codes: IEA electronic annotation

A primary bacterial infectious disease that results in infection located in skin or located in subcutaneous tissue, has material basis in Mycobacterium ulcerans, which could be transmitted by insects. The bacterium produces a toxin, named mycolactone, which causes subcutaneous fat necrosis and inhibits an immune response. The infection has symptom nodule, which is a painless, mobile swelling in the skin.

Associated genes (1):
- slc11a1.L (solute carrier family 11 member 1 L homeolog): implicated via orthology, IEA based on SLC11A1 (Hsa)

Identifier: DOID:0050456
Synonyms: Bairnsdale ulcer; Buruli ulcer; Buruli ulcer diseases; BURULI ULCER, SUSCEPTIBILITY TO; Daintree ulcer; Mossman ulcer
Parent terms: is a primary bacterial infectious disease; is a chronic ulcer of skin; is a Nontuberculous Mycobacterium Infections
